ZNF551 (zinc finger protein 551)
Homo sapiens, ChEA3 tissue library, ovary

Content: genes co-expressed with the factor in samples of this tissue

Co-expressed genes (300):
ZNF417, RP11-6L6.2, ZNF776, FBXL13, RPL4P6, AC003989.4, ZNF774, RP11-526A4.1, MDM4, XRCC2, ZNF587, RP11-437B10.1, ZNF321P, ZDHHC4P1, ZNF772, SUDS3P1, ZNF284, ZNF274, BRI3BPP1, CD226, ZNF382, AC019109.1, RP11-809H16.3, MYO5BP1, CYP27C1,
MTCO1P46, NAPB, AC002429.5, ZNF264, KCTD16, ZNF732, NOL9, SPATA31E3P, PLEKHA3, AC159540.14, ADAD2, SRP72P2, ZNF101, SFXN2, RPS12P27, RP11-77K12.5, FAM9B, AC003080.4, PRSS37, ZNF154, RP11-511I11.2, ZNF253, HTR1DP1, ZNF805, AC005086.1,
SHMT1P1, RP5-890O15.3, RP11-1110J8.1, ZNF610, SLFN5, ZNF19, CRIPTO3, RP11-420K14.6, ASS1P10, MPRIPP1, RP11-162A12.3, DCDC2B, RP1-292B18.1, RSU1P2, RP11-473P24.2, RP11-1236K1.8, PCDHGB8P, PXMP4, KRT18P62, ZNF397, ZNF329, ADAM3B, ZKSCAN3, HMGN2P28, ZNF749,
RLIMP1, ZNF528, NDST3, ZNF543, IGFBP5, AK2P2, ZNF233, ATP7B, AQP4, RPL31P60, ZNF66, EIF4BP3, TRIM24, CCNJP1, KIF26B, IGIP, RP11-93H10.1, RPS6KA5, SPDYE12, ZNF302, RPL7P40, LPAR4, RP11-752P2.1, GLULP5, CTC-344H19.6,
NUCLEOLINP2, VDAC1P4, DGKI, ZNF134, KLHL33, TOGARAM1, GDPGP1, ZC3H10, OR11I1P, RPS2P45, WHAMMP2, CEACAMP4, GAPDHP52, ZNF100, RP11-602M11.4, RP11-32B5.2, EIF4BP6, RP11-48L13.1, PCDHGA8, LINC02898, ABRAXAS1, RP11-615I2.3, SIGLEC6, OR2A3P, WIZP1,
VPS26BP1, RP11-709A23.2, ZNF432, TMCC1P1, ETFBKMT, PCDHGC5, POMK, RP11-344P13.3, KIAA1614, CELF4, CD46P1, ZNF8, RP11-335E14.1, PSMC1P7, RP3-355L5.3, FUT5, PRAMEF32P, H2AC11, TMEM212, RP11-62C3.8, RP11-153M7.3, BNIP3P39, OR13A1, MICD, HSPD1P5,
CXCL12, RP4-734P14.4, RP11-584P21.4, KRT18P60, PPIG, CASP8, ZNF304, SCN3B, CDNF, LIPT1P1, CRPPA, AC004076.7, TRBV7-7, BPIFB9P, ANGPT4, GOLGA8Q, TMEM168, RAB17, RP11-106E7.1, GBP1P1, GSTM3P2, C10orf143, TGIF1P1, ZNF557, SLC5A11,
AKAP4, RP11-409K15.1, DPRXP4, CROCCP3, ZNF726, RP11-497H16.8, LDHAL6FP, SLC71A3P, C2orf92, CCDC17, RPEP3, RP11-747H7.1, VPS35P1, YPEL4, ZNF678, AC005033.6, RP11-286H14.4, RP11-556O9.4, RP11-700P18.2, GABPB2, HINFP, MAGEB6, NRDE2, RBBP4P2, WDPCP,
RP1-224A6.8, CHRNB4, SUMO2P6, RP11-184I16.3, RP1-168P16.3, CTD-3105H18.14, RP11-346E8.1, CCIN, ZNF180, LRRC37A7P, REXO1L3P, YBX1P1, CSNK1E, ART4, KRTAP9-6, ZSCAN22, GPATCH2L, FTO, AC098614.2, AP000347.2, USF3, RP11-311D14.1, ZNF529, AC004813.1, PAQR7,
RP11-436M15.1, CISH, CTC-448F2.6, PIAS2, FAM217A, TMC2, AC006335.11, P2RX7, TSPAN17, RBMX2, MTCO3P31, RPLP0P2, ZNF268, PRDX2P3, TUBBP2, MTND1P10, PLA2G2D, AL360294.1, ZNF844, ZC3H4, ZNF141, RP3-514P16.1, RP11-986E7.2, FAM227A, RP4-593M8.1,
RP11-190A12.7, OR5H8, GK5, LRRC34P1, CEACAMP6, ZNF708, MTRFR, USP36, RPL14P5, ZDHHC15, KLRC4, HYCC2, ACTG1P17, ARIH2P1, ZNF765, ACKR2, IMP3P2, SSC5D, ZRANB3, RPL23AP74, NEUROD1, RPS2P4, AC006195.2, STARP1, PEAK1,
RP11-249L12.1, CCDC42, ARHGAP22, RP11-155G15.3, ZFP28, ZNF665, TDRD12, RP11-671E7.1, WHAMM, BOLA2P1, ATP6AP1L, LRRC37A6P, RP11-578F21.4, RBMXL2, RP11-1264N5.1, C21orf91, BIN2, PNPLA1, LAIR1, CTD-2544L4.1, SYNDIG1L, ST8SIA1, RP11-207F8.1, ZDHHC21, TNRC6B
